Disorientation
Homo sapiens, Harmonizome dataset DisGeNET Gene-Phenotype Associations

Link: https://www.disgenet.org/browser/0/1/0/C0233407
Set type: phenotype
Association: gene-phenotype associations curated from genetic association studies
Measurement: genetic association by data aggregation from genome-wide association and other genetic association studies

Genes (12):
- ACTB (actin beta)
- USP7 (ubiquitin specific peptidase 7)
- TP53BP1 (tumor protein p53 binding protein 1)
- BRCA2 (BRCA2 DNA repair associated)
- PSEN1 (presenilin 1)
- NUCB2 (nucleobindin 2)
- APOH (apolipoprotein H)
- DAB1 (DAB adaptor protein 1)
- APP (amyloid beta precursor protein)
- NBEAL1 (neurobeachin like 1)
- PSEN2 (presenilin 2)
- EFNA1 (ephrin A1)
